Therapeutic Target Database, clinical trial target

Drugs by highest clinical status
Phase 1: BAY1251152 (inhibitor); BAY1143572 (modulator)

Function: The elongin BC complex seems to be involved as an adapter protein in the proteasomal degradation of target proteins via different E3 ubiquitin ligase complexes, including the von Hippel-Lindau ubiquitination complex CBC(VHL). By binding to BC- box motifs it seems to link target recruitment subunits, like VHL and members of the SOCS box family, to Cullin/RBX1 modules that activate E2 ubiquitination enzymes.
Class: S-phase kinase-associated protein
Synonyms: P-TEFb
Gene: CDK9-CCNT1
Target: Positive transcription elongation factor b (P-TEFb)
